NIF3L1 (Homo sapiens): relations recorded in curated interaction databases

NIF3L1 interacts with AARS1 (BioGRID) [PMID 22863883]; AARSD1 (BioGRID) [PMID 22863883]; ACP2 (BioGRID) [PMID 22939629]; ACTR2 (BioGRID) [PMID 22863883]; ACTR3 (BioGRID) [PMID 22863883]; AGFG1 (BioGRID) [PMID 22863883]; ALKBH4 (IntAct/BioGRID) [PMID 32296183]; AP5B1 (IntAct/BioGRID) [PMID 25416956]; APEX1 (BioGRID) [PMID 28986522]; APIP (IntAct/BioGRID) [PMID 19060904]; ARPC2 (BioGRID) [PMID 22863883]; ARPC4 (BioGRID) [PMID 22863883]; ARPIN (IntAct/BioGRID) [PMID 25416956]; AVP (IntAct/BioGRID) [PMID 28514442, 33961781]; BAG1 (BioGRID) [PMID 22863883]; BDKRB2 (IntAct/BioGRID) [PMID 28298427]; BEND7 (IntAct/BioGRID) [PMID 16189514, 19060904]; C14orf119 (IntAct/BioGRID) [PMID 32296183]; C1orf94 (IntAct/BioGRID) [PMID 28514442, 33961781]; CALU (BioGRID) [PMID 22863883]; CASP7 (IntAct/BioGRID) [PMID 32296183]; CCDC102B (IntAct/BioGRID) [PMID 25416956, 32296183]; CCDC85B (IntAct/BioGRID) [PMID 16189514]; CCDC9 (BioGRID) [PMID 33961781]; CCS (BioGRID) [PMID 35831314].
NIF3L1 interacts with CDKN2B (IntAct/BioGRID) [PMID 25416956]; CDKN2C (IntAct/BioGRID) [PMID 25416956, 25910212]; CDKN2D (IntAct/BioGRID) [PMID 32296183]; CHN1 (BioGRID) [PMID 35831314]; COIL (IntAct/BioGRID) [PMID 16713569]; COPS2 (BioGRID) [PMID 12522100]; CUTC (BioGRID) [PMID 16189514]; CYRIB (IntAct/BioGRID) [PMID 25416956]; DCDC2 (IntAct/BioGRID) [PMID 25416956]; DCTD (IntAct/BioGRID) [PMID 16189514]; DCTPP1 (IntAct/BioGRID) [PMID 16189514]; DDI1 (IntAct) [PMID 31515488]; DDX17 (IntAct/BioGRID) [PMID 28514442]; DDX19A (BioGRID) [PMID 26344197]; DHPS (IntAct/BioGRID) [PMID 16189514, 19060904]; DMC1 (IntAct/BioGRID) [PMID 25416956, 25910212, 32296183]; DMRTB1 (IntAct/BioGRID) [PMID 16189514, 19060904]; DPP9 (BioGRID) [PMID 22863883]; DTX2 (IntAct/BioGRID) [PMID 32296183]; DUSP23 (IntAct/BioGRID) [PMID 25416956]; DUSP29 (IntAct/BioGRID) [PMID 32296183]; DYNLT3 (IntAct/BioGRID) [PMID 25416956]; EIF2D (BioGRID) [PMID 35831314]; EIF4A3 (IntAct/BioGRID) [PMID 32296183]; EIF4B (BioGRID) [PMID 33961781].
NIF3L1 interacts with EIF5A2 (IntAct/BioGRID) [PMID 25416956]; ENOX1 (IntAct/BioGRID) [PMID 16189514]; EPHB6 (IntAct/BioGRID) [PMID 25416956]; FBLIM1 (BioGRID) [PMID 33961781]; FLAD1 (IntAct/BioGRID) [PMID 32296183]; FSBP (IntAct/BioGRID) [PMID 19060904]; FUBP1 (BioGRID) [PMID 22863883]; FXR2 (IntAct/BioGRID) [PMID 25416956]; GABARAPL1 (IntAct) [PMID 20562859]; GALT (BioGRID) [PMID 33961781]; GNMT (IntAct/BioGRID) [PMID 16189514]; GORASP1 (IntAct/BioGRID) [PMID 28514442, 33961781]; GRB2 (IntAct/BioGRID) [PMID 25416956]; GRPEL1 (BioGRID) [PMID 22863883]; HBQ1 (BioGRID) [PMID 33961781]; IP6K3 (IntAct/BioGRID) [PMID 32296183]; KCNIP1 (IntAct/BioGRID) [PMID 32296183]; KCTD17 (IntAct/BioGRID) [PMID 16189514]; KCTD7 (IntAct/BioGRID) [PMID 32296183]; KCTD9 (IntAct/BioGRID) [PMID 32296183]; KIFBP (BioGRID) [PMID 22863883]; KRT15 (IntAct/BioGRID) [PMID 16189514]; KRTAP13-2 (BioGRID) [PMID 33961781]; KRTAP15-1 (BioGRID) [PMID 33961781]; KRTAP6-1 (BioGRID) [PMID 33961781].
NIF3L1 interacts with KXD1 (IntAct/BioGRID) [PMID 16189514]; LAMTOR3 (IntAct/BioGRID) [PMID 25416956]; LAP3 (BioGRID) [PMID 22863883]; LMO2 (IntAct/BioGRID) [PMID 25416956]; LMO3 (IntAct/BioGRID) [PMID 32296183]; LPP (BioGRID) [PMID 22863883]; MAGEA11 (IntAct/BioGRID) [PMID 16189514]; MAPRE2 (IntAct/BioGRID) [PMID 16189514]; MEOX1 (IntAct/BioGRID) [PMID 26186194, 28514442]; METTL1 (BioGRID) [PMID 22863883]; MIGA2 (IntAct/BioGRID) [PMID 28514442, 33961781]; NAPRT (BioGRID) [PMID 26344197]; NATD1 (IntAct/BioGRID) [PMID 25416956, 32296183]; NDRG1 (BioGRID) [PMID 26344197]; NEK6 (IntAct/BioGRID) [PMID 32296183]; NGB (IntAct/BioGRID) [PMID 32296183]; NME1 (IntAct/BioGRID) [PMID 19060904]; NME7 (IntAct/BioGRID) [PMID 32296183]; NOL3 (IntAct/BioGRID) [PMID 16189514]; NOTCH2NLA (BioGRID) [PMID 33961781]; NPEPL1 (BioGRID) [PMID 26344197]; NT5DC1 (BioGRID) [PMID 22939629]; NUDT14 (IntAct/BioGRID) [PMID 25416956, 32296183]; NUDT21 (IntAct/BioGRID) [PMID 16189514]; ODF1 (IntAct/BioGRID) [PMID 28514442, 33961781].
NIF3L1 interacts with ORC5 (IntAct/BioGRID) [PMID 25416956]; OSGEP (BioGRID) [PMID 22863883]; OXT (IntAct/BioGRID) [PMID 28514442]; PAFAH1B3 (IntAct/BioGRID) [PMID 32296183]; PAICS (IntAct/BioGRID) [PMID 19060904]; PALM2AKAP2 (BioGRID) [PMID 22939629]; PAPLN (IntAct/BioGRID) [PMID 28514442, 33961781]; PCBD1 (IntAct/BioGRID) [PMID 16189514]; PFDN5 (BioGRID) [PMID 22863883]; PLXNB2 (BioGRID) [PMID 22939629]; PNMA1 (IntAct/BioGRID) [PMID 21516116]; PNPLA1 (IntAct/BioGRID) [PMID 26186194, 28514442]; POLR1C (IntAct/BioGRID) [PMID 32296183]; PPIH (IntAct/BioGRID) [PMID 32296183]; PPP2CA (BioGRID) [PMID 22863883]; PPP2CB (BioGRID) [PMID 22863883]; PPP2R5D (BioGRID) [PMID 22863883]; PRNP (IntAct/BioGRID) [PMID 29791485]; PRTFDC1 (IntAct/BioGRID) [PMID 16189514]; PTGES3L-AARSD1 (BioGRID) [PMID 22863883]; PTPA (IntAct/BioGRID) [PMID 32296183]; QNG1 (IntAct/BioGRID) [PMID 28514442]; RABAC1 (IntAct/BioGRID) [PMID 16189514, 19060904]; RAD54B (BioGRID) [PMID 19060904]; RAMAC (BioGRID) [PMID 33961781].
NIF3L1 interacts with RANGAP1 (BioGRID) [PMID 22863883]; RBM3 (IntAct/BioGRID) [PMID 28514442, 33961781]; RBMX (IntAct/BioGRID) [PMID 26186194, 28514442, 33961781]; RGS20 (IntAct) [PMID 31515488]; RPA3 (BioGRID) [PMID 22863883]; RPIA (IntAct/BioGRID) [PMID 16189514]; RPRD1B (BioGRID) [PMID 22863883]; RRP1B (IntAct) [PMID 20926688]; S100A1 (IntAct/BioGRID) [PMID 16189514]; SAT1 (IntAct/BioGRID) [PMID 19060904, 32296183]; SEPTIN1 (IntAct/BioGRID) [PMID 32296183]; SH2D1A (BioGRID) [PMID 33961781]; SH3GL1 (BioGRID) [PMID 22863883]; SH3GLB1 (BioGRID) [PMID 22863883]; SNF8 (IntAct/BioGRID) [PMID 16189514]; SPACA4 (IntAct/BioGRID) [PMID 26186194, 28514442]; SPG21 (IntAct/BioGRID) [PMID 32296183]; SPMIP6 (IntAct/BioGRID) [PMID 26186194, 28514442, 33961781]; SQSTM1 (BioGRID) [PMID 33545068]; SSX2IP (IntAct/BioGRID) [PMID 21516116]; STAT3 (BioGRID) [PMID 21988832]; STAT5B (BioGRID) [PMID 22863883]; STK16 (IntAct/BioGRID) [PMID 25416956]; SULT1A2 (IntAct/BioGRID) [PMID 25416956]; SULT1A3 (IntAct/BioGRID) [PMID 25416956].
NIF3L1 interacts with SULT1A4 (BioGRID) [PMID 25416956]; SULT2A1 (IntAct/BioGRID) [PMID 32296183]; SYT17 (IntAct/BioGRID) [PMID 25416956]; TACC1 (BioGRID) [PMID 22939629]; TCL1A (IntAct/BioGRID) [PMID 32296183]; THOC7 (BioGRID) [PMID 12951069]; TIFA (IntAct/BioGRID) [PMID 16189514]; TNFRSF18 (BioGRID) [PMID 33961781]; TOM1L1 (BioGRID) [PMID 22863883]; TP53RK (BioGRID) [PMID 22863883]; TPD52L2 (BioGRID) [PMID 22863883]; TPRKB (BioGRID) [PMID 22863883]; TRAF2 (IntAct/BioGRID) [PMID 16189514]; TRIM21 (IntAct/BioGRID) [PMID 16189514]; TRIM27 (IntAct/BioGRID) [PMID 21516116, 31515488, 32296183]; TRIM67 (BioGRID) [PMID 36215168]; TRIP13 (IntAct/BioGRID) [PMID 16189514, 19060904]; TSC22D4 (IntAct/BioGRID) [PMID 16189514]; TSG101 (BioGRID) [PMID 26344197]; TXN (IntAct/BioGRID) [PMID 32296183]; UBXN2B (BioGRID) [PMID 26186194]; UGT1A4 (BioGRID) [PMID 33961781]; VIM (IntAct/BioGRID) [PMID 16189514]; VPS28 (BioGRID) [PMID 26344197]; VPS37B (BioGRID) [PMID 26344197].
NIF3L1 interacts with YES1 (IntAct/BioGRID) [PMID 25416956]; YWHAQ (BioGRID) [PMID 15163635]; ZBED1 (IntAct/BioGRID) [PMID 16189514]; ZNF326 (BioGRID) [PMID 33961781]; ZNF446 (IntAct) [PMID 31515488].